Organism: Bos taurus
Source: Gene Ontology annotations
Aspect: biological process
Evidence codes: IEA electronic annotation

Genes annotated directly (1):
- SRC (SRC proto-oncogene, non-receptor tyrosine kinase): involved in, IEA

Further genes annotated to more specific terms (33):
- ARF6 (ADP ribosylation factor 6)
- BMPR2 (bone morphogenetic protein receptor type 2)
- CTSH (cathepsin H)
- DOCK5 (dedicator of cytokinesis 5)
- DUSP10 (dual specificity phosphatase 10)
- EPB41L4B (erythrocyte membrane protein band 4.1 like 4B)
- EVL (Enah/Vasp-like)
- FGF10 (fibroblast growth factor 10)
- FGF7 (fibroblast growth factor 7)
- GLIPR2 (GLI pathogenesis related 2)
- HBEGF (heparin binding EGF like growth factor)
- HDAC6 (histone deacetylase 6)
- HIF1A (hypoxia inducible factor 1 subunit alpha)
- IFNG (interferon gamma)
- IL4 (interleukin 4)
- INSL3 (insulin like 3)
- MAPRE2 (microtubule associated protein RP/EB family member 2)
- MMP9 (matrix metallopeptidase 9)
- MTOR (mechanistic target of rapamycin kinase)
- PFN2 (profilin 2)
- PLCG1 (phospholipase C gamma 1)
- PLCG2 (phospholipase C gamma 2)
- PPM1F (protein phosphatase, Mg2+/Mn2+ dependent 1F)
- PRKCE (protein kinase C epsilon)
- PTPN23 (protein tyrosine phosphatase non-receptor type 23)
- PTPRG (protein tyrosine phosphatase receptor type G)
- RAB25 (RAB25, member RAS oncogene family)
- RREB1 (ras responsive element binding protein 1)
- RTN4 (reticulon 4)
- SOX9 (SRY-box transcription factor 9)
- TGFB2 (transforming growth factor beta 2)
- VIL1 (villin 1)
- VIM (vimentin)

GO term: regulation of epithelial cell migration
Any process that modulates the frequency, rate or extent of epithelial cell migration.
Identifier: GO:0010632
Parent terms: is a regulation of cell migration; is a regulation of multicellular organismal process
Regulates: regulates epithelial cell migration
Child terms with annotated genes: negative regulation of epithelial cell migration (6); positive regulation of epithelial cell migration (28); regulation of keratinocyte migration (8)
